# GO0000400 four way junction dna binding

Organism: Mus musculus
Source: miEAA, miRWalk GO mature

microRNAs (13):
mmu-miR-29a-3p, mmu-miR-362-5p, mmu-miR-17-5p, mmu-miR-29c-3p, mmu-mir-132, mmu-miR-132-3p, mmu-miR-136-5p, mmu-miR-7b-5p, mmu-miR-223-3p, mmu-miR-149-5p, mmu-miR-30e-5p, mmu-miR-29b-3p, mmu-miR-324-3p
